SETDB1 (part 1 of 4)
Homo sapiens, Harmonizome dataset ENCODE Transcription Factor Targets

SET domain, bifurcated 1. This gene encodes a histone methyltransferase which regulates histone methylation, gene silencing, and transcriptional repression. This gene has been identified as a target for treatment in Huntington Disease, given that gene silencing and transcription dysfunction likely play a role in the disease pathogenesis. Alternatively spliced transcript variants of this gene have been described.[provided by RefSeq, Jun 2011] (NCBI Entrez Gene Database, 9869)

Link: http://www.ncbi.nlm.nih.gov/gene/9869
Set type: transcription factor
Association: target gene-transcription factor associations by binding of transcription factor near transcription start site of gene
Measurement: transcription factor DNA-binding by ChIP-seq

Genes (9132):
AADACL3, AADAT, AAGAB, AAK1, AAMDC, AAMP, AAR2, AARS1, AARS2, AASDH, AASDHPPT, AATF, ABCA15P, ABCA17P, ABCA3, ABCA4, ABCA5, ABCA7, ABCA9, ABCB10, ABCB6, ABCB8, ABCC10, ABCC11, ABCC13,
ABCC4, ABCC5, ABCD2, ABCD3, ABCD4, ABCE1, ABCG4, ABHD10, ABHD11, ABHD13, ABHD14A, ABHD14A-ACY1, ABHD14B, ABHD16B, ABHD17A, ABHD17B, ABHD18, ABHD3, ABHD4, ABHD5, ABHD8, ABI1, ABI3, ABITRAM, ABL2,
ABLIM3, ABRACL, ABRAXAS1, ABT1, ACACA, ACAD10, ACAD9, ACADL, ACADM, ACADS, ACADSB, ACADVL, ACAP2, ACAT1, ACAT2, ACBD3, ACBD5, ACBD6, ACCS, ACD, ACER2, ACER3, ACHE, ACIN1, ACLY,
ACO1, ACO2, ACOT13, ACOT8, ACOT9, ACOX1, ACOX3, ACP1, ACP2, ACP3, ACP5, ACSF2, ACSL1, ACSL3, ACSM3, ACSS2, ACTA1, ACTA2, ACTB, ACTBL2, ACTC1, ACTL6A, ACTL7A, ACTL8, ACTMAP,
ACTN2, ACTN4, ACTR1A, ACTR1B, ACTR2, ACTR3, ACTR3B, ACTR3C, ACTR5, ACTR8, ACVR1, ACVR1C, ACVR2A, ACVR2B, ACY1, ACYP2, ADAM10, ADAM11, ADAM12, ADAM17, ADAM8, ADAM9, ADAMTS10, ADAMTS3, ADAMTS4,
ADAMTS6, ADAMTS7, ADAR, ADARB1, ADAT1, ADAT2, ADCK1, ADCK2, ADCK5, ADCY10, ADCY7, ADD3, ADGRA3, ADGRB3, ADGRD1, ADGRE1, ADGRE5, ADGRF2P, ADGRF3, ADGRF4, ADGRG5, ADGRG6, ADGRL1, ADH5, ADI1,
ADIG, ADIPOR1, ADIPOR2, ADISSP, ADK, ADM5, ADNP, ADNP2, ADO, ADORA3, ADPGK, ADRB2, ADRB3, ADRM1, ADSL, ADSS2, AEBP2, AEN, AFDN, AFDN-DT, AFF1, AFF4, AFG1L, AFG2A, AFG2B,
AFG3L1P, AFG3L2, AFMID, AFTPH, AGA, AGBL2, AGBL3, AGBL4, AGBL5, AGFG2, AGGF1, AGK, AGL, AGO1, AGO4, AGPAT4, AGPAT5, AGPS, AGT, AGTPBP1, AHCTF1, AHCY, AHCYL1, AHCYL2, AHI1,
AHI1-DT, AHR, AHSA1, AIDA, AIF1L, AIFM1, AIG1, AIMP1, AIMP2, AIP, AIRIM, AK2, AK3, AK8, AK9, AKAIN1, AKAP1, AKAP10, AKAP11, AKAP19, AKAP8, AKAP9, AKIRIN1, AKIRIN2, AKR1A1,
AKR1B1, AKR1D1, AKR1E2, AKT1S1, AKT2, AKTIP, ALAD, ALAS1, ALDH16A1, ALDH1A2, ALDH2, ALDH3B2, ALDH5A1, ALDH6A1, ALDH7A1, ALDH9A1, ALDOA, ALDOC, ALG1, ALG10, ALG10B, ALG11, ALG13, ALG14, ALG1L1P,
ALG2, ALG3, ALG5, ALG6, ALG8, ALG9, ALKBH1, ALKBH2, ALKBH3, ALKBH5, ALKBH6, ALKBH7, ALKBH8, ALMS1, ALOX15B, ALS2, ALX1, ALX4, AMACR, AMD1, AMFR, AMHR2, AMIGO3, AMN1, AMOT,
AMOTL1, AMZ2, AMZ2P1, ANAPC1, ANAPC10, ANAPC13, ANAPC16, ANAPC2, ANAPC4, ANAPC5, ANAPC7, ANGEL1, ANGEL2, ANGPT1, ANGPTL5, ANGPTL8, ANK2, ANK3, ANKH, ANKHD1, ANKHD1-EIF4EBP3, ANKIB1, ANKMY2, ANKRA2, ANKRD10,
ANKRD11, ANKRD13A, ANKRD13B, ANKRD13C, ANKRD13C-DT, ANKRD17, ANKRD18A, ANKRD18DP, ANKRD24, ANKRD26, ANKRD27, ANKRD28, ANKRD30BL, ANKRD31, ANKRD33, ANKRD34A, ANKRD36, ANKRD37, ANKRD40, ANKRD40CL, ANKRD42, ANKRD46, ANKRD49, ANKRD50, ANKRD52,
ANKRD54, ANKRD62P1-PARP4P3, ANKS1A, ANKS6, ANLN, ANO4, ANO6, ANO8, ANO9, ANP32B, ANP32D, ANP32E, ANPEP, ANTXR2, ANTXRL, ANXA2, ANXA2P3, ANXA2R, ANXA4, ANXA5, ANXA6, ANXA7, ANXA9, AOPEP, AP1AR,
AP1G1, AP1S2, AP2A1, AP2B1, AP2S1, AP3B1, AP3B2, AP3M1, AP3M2, AP3S1, AP4B1, AP4E1, AP4M1, AP4S1, AP5M1, AP5S1, AP5Z1, APAF1, APBA1, APBA3, APBB3, APC, APEH, APEX1, APH1A,
API5, APIP, APLF, APLNR, APLP1, APLP2, APMAP, APOA1, APOBEC2, APOBEC3B, APOBEC3C, APOF, APOL2, APOO, APOOL, APPBP2, APPL1, APRT, APTX, AQP11, AQP3, ARAF, ARAP1, ARAP3, ARB2A,
ARB2BP, ARCN1, ARF1, ARF3, ARF4, ARF6, ARFGAP1, ARFGAP3, ARFGEF1, ARFGEF2, ARFIP1, ARFRP1, ARG2, ARGLU1, ARHGAP1, ARHGAP11A, ARHGAP11B, ARHGAP12, ARHGAP17, ARHGAP18, ARHGAP21, ARHGAP22, ARHGAP26, ARHGAP27, ARHGAP30,
ARHGAP39, ARHGAP4, ARHGAP42, ARHGAP45, ARHGAP5, ARHGAP5-AS1, ARHGDIA, ARHGEF1, ARHGEF10, ARHGEF11, ARHGEF12, ARHGEF25, ARHGEF39, ARHGEF4, ARHGEF6, ARID1A, ARID2, ARID3A, ARID3B, ARID4A, ARID4B, ARID5B, ARIH1, ARIH2, ARIH2OS,
ARK2N, ARL1, ARL14EP, ARL2, ARL2-SNX15, ARL2BP, ARL3, ARL4A, ARL5A, ARL5B, ARL6, ARL6IP1, ARL6IP6, ARL8B, ARMC1, ARMC10, ARMC2, ARMC3, ARMC5, ARMC6, ARMC7, ARMCX3, ARMCX5, ARMCX5-GPRASP2, ARMH1,
ARMH3, ARNT, ARPC1A, ARPC3, ARPC4, ARPC4-TTLL3, ARPC5, ARPP19, ARRB2, ARRDC1-AS1, ARRDC3, ARSA, ARSB, ARSD, ARSG, ARSK, ARTN, ARV1, ASAH1, ASAH2B, ASAP2, ASB13, ASB16-AS1, ASB3, ASB6,
ASB7, ASB8, ASCC1, ASCC3, ASCL2, ASF1A, ASF1B, ASH1L, ASH2L, ASL, ASMT, ASNS, ASNSD1, ASPH, ASPM, ASRGL1, ASTE1, ASXL1, ASXL2, ATAD1, ATAD2, ATAD2B, ATAD5, ATF1, ATF2,
ATF4, ATF5, ATF6, ATF7, ATF7IP, ATF7IP2, ATG10, ATG101, ATG12, ATG13, ATG14, ATG16L1, ATG2A, ATG2B, ATG3, ATG4B, ATG4C, ATG4D, ATG5, ATG7, ATG9B, ATIC, ATL1, ATL2, ATL3,
ATM, ATMIN, ATOH7, ATOSA, ATOX1, ATP10D, ATP11B, ATP13A1, ATP13A2, ATP1A1, ATP1A1-AS1, ATP1B3, ATP23, ATP2A1, ATP2A2, ATP2A3, ATP2B4, ATP2C1, ATP5F1A, ATP5F1B, ATP5F1C, ATP5F1D, ATP5F1E, ATP5F1EP2, ATP5IF1,
ATP5MC1, ATP5MC2, ATP5MC3, ATP5ME, ATP5MG, ATP5MJ, ATP5MK, ATP5PB, ATP5PD, ATP5PF, ATP5PO, ATP6V0A1, ATP6V0A2, ATP6V0D1, ATP6V0E1, ATP6V0E2, ATP6V1A, ATP6V1C1, ATP6V1D, ATP6V1E1, ATP6V1E2, ATP6V1G1, ATP6V1G2, ATP6V1H, ATP7B,
ATP8A1, ATP8B2, ATP8B4, ATP9B, ATPAF1, ATPAF2, ATPSCKMT, ATR, ATRAID, ATRIP, ATRN, ATRX, ATXN2, ATXN2L, ATXN3, ATXN7L3B, AUH, AUNIP, AUP1, AURKA, AURKAIP1, AURKC, AVEN, AVPI1, AVPR1A,
AWAT1, AXDND1, AXIN2, AZI2, AZIN1, B2M, B3GALNT2, B3GALT6, B3GAT3, B3GNT1, B3GNT2, B3GNT3, B3GNT4, B3GNT8, B4GALNT3, B4GALT3, B4GALT4, B4GALT6, B4GALT7, B9D1, B9D2, BAAT, BABAM1, BABAM2, BACC1,
BACE1-AS, BACH2, BAG1, BAG2, BAG4, BAGE, BAGE2, BAGE3, BAGE4, BAGE5, BAIAP2, BAIAP2L1, BARHL2, BASP1, BASP1-AS1, BASP1P1, BATF, BATF2, BATF3, BAX, BAZ1A, BAZ1B, BAZ2A, BAZ2B, BBIP1,
BBOF1, BBOX1, BBS1, BBS10, BBS12, BBS2, BBS4, BBS5, BBS7, BBS9, BCAP29, BCAS2, BCAS3, BCAS4, BCAT1, BCAT2, BCCIP, BCDIN3D, BCHE, BCKDHA, BCKDHB, BCKDK, BCL10, BCL2L11, BCL2L12,
BCL2L13, BCL6, BCL6B, BCL7B, BCL7C, BCL9L, BCLAF1, BCOR, BCR, BCS1L, BDH2, BDNF-AS, BDP1, BECN1, BEND3, BEND6, BEST4, BET1, BEX4, BFAR, BHLHE40, BICD1, BICDL1, BICDL3P, BICRA,
BID, BIN2, BIRC2, BIRC3, BIRC5, BIRC6, BIVM, BKGD, BLCAP, BLM, BLOC1S4, BLOC1S5, BLOC1S5-TXNDC5, BLOC1S6, BLTP2, BLTP3A, BLTP3B, BLVRB, BLZF1, BMAL2, BMF, BMI1, BMP3, BMP4, BMP6,
BMP8A, BMP8B, BMS1, BNC1, BNIP1, BNIP2, BNIP3, BNIP3L, BOD1L1, BOK, BOLA1, BOLA3, BOLA3-DT, BOP1, BORA, BORCS5, BORCS7, BORCS7-ASMT, BORCS8, BORCS8-MEF2B, BPGM, BPHL, BPIFA1, BPIFB1, BPIFB3,
BPNT1, BPNT2, BPTF, BRAF, BRAP, BRCA1, BRCA2, BRD8, BRD9, BRF2, BRI3BP, BRINP3, BRIP1, BRIX1, BRK1, BRME1, BRMS1, BRMS1L, BROX, BRPF1, BRS3, BRSK2, BRWD1, BRWD1-AS1, BRWD3,
BSCL2, BSDC1, BSG, BSN, BSN-DT, BSND, BTAF1, BTBD1, BTBD10, BTBD17, BTBD19, BTBD7, BTBD9, BTD, BTF3, BTF3L4, BTG1, BTG3, BTG4, BTK, BTN1A1, BTN2A2, BTNL8, BTRC, BUB1,
BUB1B, BUB3, BUD13, BUD23, BYSL, BZW1, BZW2, C10orf105, C10orf88, C10orf95, C11ORF48, C11orf58, C11orf65, C11orf71, C12orf43, C12orf57, C14orf119, C14orf39, C15orf40, C15orf61, C16orf46, C16orf95, C17orf100, C17orf58, C17orf75,
C18ORF21, C18orf32, C18orf54, C19orf25, C19orf33, C19orf38, C19orf44, C19orf47, C19orf48P, C19orf53, C1D, C1GALT1, C1GALT1C1, C1orf122, C1orf159, C1orf174, C1orf210, C1orf216, C1orf35, C1orf50, C1orf52, C1orf53, C1orf56, C1orf74, C1QA,
C1QBP, C1QL4, C1RL-AS1, C20orf141, C20orf203, C20orf96, C21orf58, C21orf91, C22orf23, C2CD2, C2CD3, C2CD4A, C2CD5, C2orf15, C2orf42, C2orf69, C2orf76, C3AR1, C3orf18, C3orf38, C3P1, C4orf33, C4orf46, C4orf51, C5AR2,
C5orf15, C5orf22, C5orf24, C5orf34, C5orf63, C6orf120, C6orf52, C6orf62, C7orf25, C8orf44, C8orf44-SGK3, C8orf58, C8orf76, C9orf163, C9orf40, C9orf43, C9orf72, C9orf85, CA13, CA14, CA5B, CA5BP1, CA6, CAAP1, CAB39,
CAB39L, CABIN1, CABLES1, CACNA1E, CACNA2D3, CACNB3, CACTIN, CACTIN-AS1, CACUL1, CACYBP, CAD, CAGE1, CAHM, CALCB, CALCOCO1, CALCOCO2, CALCRL, CALHM5, CALM1, CALM2, CALM3, CALR3, CALU, CAMK1D, CAMK1G,
CAMK2G, CAMK4, CAMKK1, CAMKK2, CAMKMT, CAMLG, CAMSAP2, CAMTA1, CAMTA2, CAND1, CAND2, CANX, CAP1, CAPN15, CAPN7, CAPNS1, CAPRIN1, CAPRIN2, CAPS, CAPS2, CAPZA1, CAPZA2, CAPZB, CARD16, CARD8,
CARD8-AS1, CARF, CARNMT1, CARS1, CASC3, CASD1, CASK, CASKIN1, CASP10, CASP2, CASP3, CASP6, CASP7, CASP8, CASP9, CASS4, CASTOR1, CAT, CATSPERD, CATSPERE, CATSPERG, CATSPERZ, CAV1, CAV2, CAVIN1,
CAVIN2, CBFA2T2, CBFA2T3, CBLB, CBLIF, CBLL1, CBR1, CBR3, CBR4, CBS, CBX1, CBX3, CBX3P2, CBX5, CBY1, CC2D1A, CC2D1B, CC2D2B, CCAR1, CCAR2, CCDC102B, CCDC107, CCDC112, CCDC116, CCDC12,
CCDC124, CCDC126, CCDC127, CCDC138, CCDC142, CCDC144BP, CCDC146, CCDC148, CCDC15, CCDC150, CCDC152, CCDC159, CCDC163, CCDC166, CCDC169, CCDC169-SOHLH2, CCDC17, CCDC171, CCDC174, CCDC175, CCDC177, CCDC18, CCDC180, CCDC191, CCDC197,
CCDC25, CCDC28A, CCDC30, CCDC32, CCDC34, CCDC39, CCDC43, CCDC47, CCDC50, CCDC51, CCDC57, CCDC59, CCDC61, CCDC63, CCDC66, CCDC7, CCDC71, CCDC71L, CCDC77, CCDC8, CCDC80, CCDC82, CCDC83, CCDC85B, CCDC85C,
CCDC87, CCDC88A, CCDC88C, CCDC89, CCDC9, CCDC90B, CCDC93, CCDC97, CCIN, CCK, CCL25, CCM2, CCN1, CCN4, CCNA2, CCNB1, CCNB1IP1, CCNB2, CCNC, CCND2, CCND3, CCNE1, CCNE2, CCNG1, CCNG2,
CCNH, CCNI, CCNJ, CCNK, CCNL1, CCNO, CCNQ, CCNT1, CCNT2, CCNYL1, CCP110, CCPG1, CCR10, CCR4, CCR6, CCRL2, CCS, CCSAP, CCSER2, CCT2, CCT3, CCT4, CCT5, CCT6A, CCT6A2P,
CCT6B, CCT7, CCT8, CCT8L2, CD164, CD2AP, CD2BP2, CD320, CD37, CD3D, CD3G, CD40, CD44, CD46, CD47, CD55, CD68, CD7, CD83, CD8A, CD99P1, CDA, CDADC1, CDC123, CDC14A,
CDC14B, CDC20, CDC23, CDC25A, CDC25B, CDC27, CDC34, CDC37, CDC37L1, CDC40, CDC42, CDC42BPA, CDC42EP1, CDC42SE1, CDC42SE2, CDC45, CDC50A, CDC5L, CDC6, CDC7, CDC73, CDCA2, CDCA3, CDCA4, CDCA7,
CDCA8, CDH10, CDH15, CDHR2, CDIN1, CDIP1, CDIPT, CDK1, CDK10, CDK11A, CDK11B, CDK12, CDK13, CDK16, CDK17, CDK19, CDK20, CDK4, CDK5RAP1, CDK5RAP2, CDK5RAP3, CDK6, CDK7, CDK8, CDKAL1,
CDKL1, CDKL2, CDKL3, CDKN1B, CDKN1C, CDKN2AIP, CDKN2C, CDKN2D, CDKN3, CDNF, CDON, CDPF1, CDR2L, CDS2, CDT1, CDYL, CEACAM19, CEACAM21, CEACAM4, CEBPA, CEBPB, CEBPG, CEBPZ, CECR3, CEL,
CELF1, CELF6, CELSR2, CEMIP2, CENATAC, CENPA, CENPB, CENPBD1P, CENPC, CENPE, CENPF, CENPH, CENPI, CENPK, CENPL, CENPM, CENPN, CENPO, CENPP, CENPQ, CENPS, CENPS-CORT, CENPT, CENPU, CENPW,
CEP120, CEP126, CEP131, CEP135, CEP15, CEP152, CEP162, CEP164, CEP170, CEP19, CEP192, CEP20, CEP250, CEP290, CEP295, CEP350, CEP41, CEP43, CEP44, CEP57, CEP57L1, CEP63, CEP70, CEP72, CEP76,
CEP78, CEP83, CEP85, CEP85L, CEP89, CEP95, CEPT1, CERS2, CERS5, CERS6, CERT1, CES2, CES4A, CETN3, CETN4P, CFAP107, CFAP119, CFAP144, CFAP20, CFAP206, CFAP210, CFAP221, CFAP263, CFAP276, CFAP298,
CFAP299, CFAP36, CFAP410, CFAP418, CFAP45, CFAP57, CFAP58, CFAP68, CFAP69, CFAP90, CFAP97, CFDP1, CFHR4, CFL1P1, CFLAR, CGA, CGB7, CGGBP1, CGRRF1, CHAC2, CHAMP1, CHCHD1, CHCHD2, CHCHD3, CHCHD5,
CHCHD6, CHCHD7, CHCT1, CHD1L, CHD2, CHD4, CHD6, CHD8, CHD9, CHDH, CHEK1, CHEK2, CHERP, CHFR, CHGB, CHI3L1, CHIC2, CHKA, CHLSN, CHMP1A, CHMP1B, CHMP2A, CHMP2B, CHMP3, CHMP4A,
CHMP4B, CHMP5, CHORDC1, CHP1, CHPF, CHPT1, CHRAC1, CHRD, CHRM4, CHRNA5, CHST11, CHST2, CHTF18, CHTF8, CHTOP, CHUK, CHURC1, CHURC1-FNTB, CIAO1, CIAO2A, CIAO2B, CIAPIN1, CIBAR1, CIBAR1-DT, CIC,
CIDEA, CIDECP1, CILK1, CILP, CILP2, CIMAP3, CIMIP6, CINP, CIP2A, CIPC, CIRSR, CISD1, CISD2, CISD3, CITED1, CITED2, CITED4, CKAP2, CKAP2L, CKAP5, CKLF, CKLF-CMTM1, CKS1B, CKS2, CLASP1,
CLASRP, CLCC1, CLCN2, CLCN3, CLCN4, CLCN5, CLCN7, CLCNKB, CLDN12, CLDN15, CLDN16, CLDN17, CLDN23, CLDND2, CLEC11A, CLEC16A, CLEC6A, CLGN, CLIC2, CLIC4, CLINT1, CLIP1, CLK1, CLK2, CLK4,
CLN3, CLN5, CLN6, CLNS1A, CLOCK, CLP1, CLPB, CLPTM1, CLPTM1L, CLPX, CLSPN, CLSTN1, CLTA, CLTB, CLTC, CLUH, CLUL1, CLYBL, CMBL, CMC1, CMC2, CMPK1, CMPK2, CMSS1, CMTM4,
CMTM6, CMTM8, CMTR2, CNBP, CNDP2, CNEP1R1, CNIH1, CNIH3, CNIH4, CNKSR3, CNN1, CNN2, CNNM2, CNOT1, CNOT10, CNOT11, CNOT2, CNOT3, CNOT6L, CNOT7, CNOT8, CNOT9, CNPPD1, CNPY2, CNPY3,
CNPY4, CNR2, CNST, CNTD1, CNTLN, CNTN2, CNTNAP1, CNTROB, COA1, COA3, COA4, COA5, COA6, COA7, COASY, COCH, COG2, COG3, COG4, COG5, COG7, COG8, COIL, COL12A1, COL25A1,
COL2A1, COL4A5, COL4A6, COL6A1, COL6A2, COL6A4P1, COL7A1, COL9A2, COLGALT1, COLGALT2, COMMD1, COMMD10, COMMD2, COMMD4, COMMD6, COMMD8, COMMD9, COMTD1, COP1, COPA, COPB1, COPB2, COPE, COPG1, COPS2,
COPS3, COPS4, COPS5, COPS6, COPS7A, COPS7B, COPS8, COPZ1, COQ10A, COQ10B, COQ2, COQ3, COQ5, COQ6, COQ7, COQ8A, COQ8B, COQ9, CORO1C, CORO2A, CORO2B, CORO6, CORO7, CORO7-PAM16, COX10,
COX11, COX15, COX16, COX17, COX18, COX19, COX20, COX5A, COX5B, COX6A1, COX6B1, COX6C, COX7A2, COX7A2L, COX7B, COX7C, COX8A, COX8C, COXFA4, COXFA4L2, CPAP, CPD, CPEB1, CPEB2, CPEB3,
CPLANE1, CPNE1, CPPED1, CPQ, CPSF2, CPSF3, CPSF4, CPSF6, CPSF7, CPT1C, CR1L, CR2, CRACR2A, CRADD, CRAMP1, CRBN, CRCP, CREB1, CREB3L2, CREB3L4, CREBL2, CREBRF, CREBZF, CRELD1, CREM,
CRIPT, CRISPLD2, CRKL, CRLF3, CRLS1, CROCCP2, CRPPA, CRTAP, CRTC1, CRTC2, CRX, CRY1, CRY2, CRYAA, CRYBB2P1, CRYL1, CRYM, CRYZ, CS, CSAD, CSAG1, CSDE1, CSE1L, CSK, CSKMT,
CSNK1A1, CSNK1E, CSNK1G1, CSNK1G2, CSNK1G3, CSNK2A1, CSNK2A2, CSPP1, CSRNP2, CSTF1, CSTF2, CSTF2T, CSTF3, CSTPP1, CTAG2, CTAGE10P, CTBP1, CTBP1-DT, CTBS, CTC1, CTCF, CTCFL, CTDNEP1, CTDP1, CTDSP1,
CTDSPL, CTDSPL2, CTF1, CTH, CTIF, CTNNA1, CTNNAL1, CTNNB1, CTNNBIP1, CTNNBL1, CTPS1, CTPS2, CTR9, CTSB, CTSC, CTSE, CTSH, CTSL, CTSL3P, CTSZ, CTTN, CTTNBP2NL, CTU1, CTXN1, CUEDC2,
CUL3, CUL4B, CUL5, CUTA, CUTC, CUX1, CWC15, CWC22, CWC25, CWC27, CWF19L2, CXCL1, CXCL3, CXCR6, CXorf38, CXorf58, CXXC1, CYB561, CYB561A3, CYB561D1, CYB561D2, CYB5A, CYB5B, CYB5D1, CYB5D2,
CYB5R3, CYB5R4, CYBC1, CYCS, CYFIP1, CYP17A1, CYP1A2, CYP20A1, CYP26A1, CYP2E1, CYP2R1, CYP2U1, CYP3A5, CYP46A1, CYP4V2, CYP4X1, CYP51A1, CYP8B1, CYREN, CYRIB, CYSRT1, CYTH1, CYTH2, CYTH3, CYYR1,
D2HGDH, DAAM1, DACT2, DACT3, DAD1, DAG1, DAGLA, DAGLB, DALRD3, DANCR, DAP, DAP3, DAPK3, DARS1, DARS2, DAZAP1, DAZAP2, DBF4, DBF4B, DBI, DBN1, DBNL, DBP, DBR1, DBT,
DBX2, DCAF1, DCAF11, DCAF12, DCAF13, DCAF16, DCAF17, DCAF4, DCAF5, DCAF6, DCAF8, DCAKD, DCBLD1, DCBLD2, DCDC1, DCK, DCLRE1B, DCLRE1C, DCP1A, DCP1B, DCP2, DCPH1, DCPS, DCT, DCTD,
DCTN1, DCTN2, DCTN4, DCTN5, DCTN6, DCTPP1, DCUN1D1, DCUN1D4, DCUN1D5, DDA1, DDB2, DDHD1, DDHD2, DDI2, DDIAS, DDIT3, DDIT4, DDO, DDOST, DDRGK1, DDX1, DDX10, DDX11, DDX11L10, DDX11L2,
DDX12P, DDX17, DDX18, DDX19A, DDX19B, DDX21, DDX23, DDX24, DDX27, DDX28, DDX31, DDX39B, DDX3X, DDX42, DDX46, DDX49, DDX5, DDX50, DDX54, DDX55, DDX59, DDX6, DEAF1, DECR1, DEDD,
DEDD2, DEFA6, DEFB122, DEFB132, DEFB136, DEGS1, DEK, DEMA1, DENND1B, DENND2C, DENND4A, DENND4B, DENND5A, DENND6A, DENR, DEPDC1, DEPDC1B, DEPDC4, DEPDC5, DEPDC7, DERL1, DERL2, DERL3, DESI1, DESI2,
DET1, DEXI, DFFA, DGAT2, DGCR6L, DGCR8, DGKA, DGKD, DGKE, DGKH, DGKI, DGLUCY, DGUOK, DHCR24, DHDDS, DHDH, DHFR2, DHODH, DHPS, DHRS1, DHRS12, DHRS13, DHRS2, DHRS3, DHRS4,
DHRS4-AS1, DHRS7, DHRS7B, DHRSX, DHTKD1, DHX15, DHX29, DHX30, DHX33, DHX34, DHX35, DHX36, DHX40, DHX57, DHX8, DHX9, DIABLO, DIAPH1, DIAPH2, DIAPH3, DICER1, DICER1-AS1, DIMT1, DIO3, DIP2A,
DIP2B, DIPK2A, DIS3, DIS3L, DIS3L2, DISP1, DIXDC1, DKC1, DKKL1, DLAT, DLD, DLEU1, DLEU2, DLG1, DLG2, DLG4, DLG5, DLGAP4, DLGAP5, DLK2, DLL3, DLST, DLX1, DLX2, DMAC2,
DMAC2L, DMAP1, DMRT1, DMRT2, DMRTB1, DMTF1, DMXL1, DMXL2, DNA2, DNAAF1, DNAAF10, DNAAF2, DNAAF3, DNAAF5, DNAAF6, DNAAF9, DNAH14, DNAH3, DNAH7, DNAI1, DNAI3, DNAI4, DNAI7, DNAJA1, DNAJA2,
DNAJA3, DNAJB1, DNAJB11, DNAJB12, DNAJB14, DNAJB4, DNAJB5, DNAJB6, DNAJB9, DNAJC1, DNAJC10, DNAJC11, DNAJC14, DNAJC16, DNAJC17, DNAJC18, DNAJC19, DNAJC2, DNAJC21, DNAJC22, DNAJC24, DNAJC25, DNAJC25-GNG10, DNAJC27, DNAJC27-AS1,
DNAJC28, DNAJC3, DNAJC30, DNAJC5, DNAJC7, DNAJC8, DNAJC9, DNAJC9-AS1, DNAL1, DNASE2, DNHD1, DNLZ, DNM1L, DNM2, DNM3, DNMT1, DNMT3B, DNPH1, DNTTIP1, DNTTIP2, DOCK11, DOCK8, DOCK8-AS1, DOCK9, DOHH,
DOLK, DOLPP1, DONSON, DOP1A, DPAGT1, DPF2, DPH1, DPH2, DPH3P1, DPH5, DPH6, DPH7, DPM1, DPM2, DPM3, DPP8, DPRXP4, DPY19L3, DPY19L4, DPY30, DPYSL2, DPYSL5, DQX1, DR1, DRAM1,
DRAM2, DRAXIN, DRC8, DRC9, DRG1, DRG2, DROSHA, DSC2, DSCC1, DSCR10, DSCR4, DSCR8, DSE, DSP, DTD1, DTD2, DTL, DTNBP1, DTWD1, DTWD2, DTYMK, DUS2, DUS3L, DUS4L, DUSP1,
DUSP11, DUSP12, DUSP13B, DUSP14, DUSP21, DUSP22, DUSP23, DUSP28, DUSP4, DUSP6, DUT, DVL2, DVL3, DYNC1H1, DYNC1I2, DYNC1LI1, DYNC1LI2, DYNC2H1, DYNC2I1, DYNC2I2, DYNLL1, DYNLL2, DYNLRB1, DYNLRB2, DYNLT1,
DYNLT2, DYNLT2B, DYNLT4, DYRK2, DZANK1, DZIP3, E2F3, E2F5, E2F6, E2F7, E4F1, EAF1, EAF2, EAPP, EARS2, EBAG9, EBI3, EBNA1BP2, EBP, ECD, ECE2, ECH1, ECHDC1, ECHDC3, ECI1,
ECI2, ECM1, ECPAS, ECSIT, EDA2R, EDC3, EDEM1, EDEM2, EDEM3, EDF1, EDN2, EDRF1, EEA1, EED, EEF1A1, EEF1AKMT1, EEF1AKMT2, EEF1AKMT3, EEF1B2, EEF1D, EEF1E1, EEF1E1-BLOC1S5, EEF2, EEFSEC, EEIG2,
EEPD1, EFCAB11, EFCAB13, EFCAB14, EFCAB6, EFCAB7, EFHC1, EFHD1, EFNA4, EFR3A, EGLN3, EGR1, EGR2, EGR4, EHD2, EHD3, EHD4, EHHADH, EHMT1, EI24, EID1, EID2, EID2B, EIF1, EIF1AX,
EIF1B, EIF2A, EIF2AK1, EIF2AK3, EIF2AK4, EIF2B1, EIF2B2, EIF2B3, EIF2B5, EIF2D, EIF2S1, EIF2S2, EIF2S3, EIF3A, EIF3B, EIF3D, EIF3E, EIF3F, EIF3G, EIF3H, EIF3I, EIF3J, EIF3K, EIF3L, EIF3M,
EIF4A2, EIF4B, EIF4E, EIF4E2, EIF4EBP1, EIF4EBP2, EIF4EBP3, EIF4ENIF1, EIF4G2, EIF4G3, EIF4H, EIF5A, EIF5A2, EIF5B, EIPR1, ELAC2, ELAPOR2, ELAVL3, ELFN1, ELK1, ELL3, ELMO2, ELMOD2, ELMOD3, ELN,
ELOC, ELOF1, ELOVL1, ELOVL2, ELOVL3, ELOVL4, ELOVL5, ELOVL6, ELP1, ELP2, ELP4, ELP5, ELP6, EMC1, EMC10, EMC2, EMC3, EMC4, EMC6, EMC7, EMC9, EME2, EMILIN2, EML6, EMP3,
EMSY, ENC1, ENDOD1, ENDOG, ENHO, ENKUR, ENO1, ENO1-AS1, ENOPH1, ENOSF1, ENOX1, ENOX2, ENPP2, ENSA, ENTPD3-AS1, ENTPD4, ENTPD5, ENTPD7, ENTREP3, ENY2, EOGT, EOLA1, EOLA2, EP300, EP400P1,
EPAS1, EPB41L2, EPB41L4A-AS1, EPB41L5, EPC1, EPCIP-AS1, EPG5, EPHA3, EPHA5, EPHB4, EPHX2, EPHX4, EPM2A, EPM2AIP1, EPN1, EPOR, EPRS1, EPS15, ERAL1, ERAP1, ERBB3, ERBIN, ERC1, ERCC1, ERCC4,
ERCC5, ERCC6, ERCC6L, ERCC6L2, ERCC6L2-AS1, ERCC8, EREG, ERGIC2, ERGIC3, ERH, ERI2, ERICH6, ERLEC1, ERLIN1, ERLIN2, ERMAP, ERMARD, ERMN, ERMP1, ERN1, ERO1A, ERO1B, ERP29, ERP44, ERRFI1,
ERVFRD-1, ESCO1, ESCO2, ESD, ESF1, ESPL1, ESR2, ESRRA, ESYT1, ESYT2, ETF1, ETFB, ETFDH, ETFRF1, ETNK1, ETNK2, ETS2, ETV1, ETV2, ETV3, ETV4, EVA1C, EVX2, EWSAT1, EWSR1
